microRNA set: Plce1
Species: Mus musculus
Database: miEAA, miRTarBase mature

microRNAs (2):
mmu-miR-466l-3p, mmu-miR-1264-3p
